Organism: Rattus norvegicus
Source: Reactome, Enrichment Map gene sets
Note: members projected from human orthologs

Genes (116):
Ppp2cb, Bdnf, Klb, Ppp2r5b, Fgf20, Vav1, Fgf3, Erbb3, Areg, Cd80, Hgf, Fyn, Esr2, Pip5k1a, Akt2, Ppp2r5a, Pik3r1, Myd88, Insr, Ppp2r1a, Fgf18, Traf6, Nrg2, Gab1, Irak4,
Ier3, Irs1, Fgf8, Pip4k2a, Fgf6, Trat1, Ppp2r5e, Irs2, Ppp2r5c, Irak1, Pik3cg, Il33, Fgf2, Fgf17, Gab2, Fgf16, Akt3, Ppp2r5d, Pdgfa, Pdgfra, Frs2, Il1rap, Pip4k2c, Fgf22, Btc,
Fgf5, Fgf10, Il1rl1, Fgfr3, Ppp2r1b, Fgf7, Grb2, Egfr, Pten, Pip4k2b, Fgf23, Esr1, Rac1, Pik3r6, Hbegf, Rhog, Met, Pik3r2, Erbb2, Mapk3, Rac2, Pik3ca, Pip5k1c, Kit, Ptpn11,
Kl, Pip5k1b, Ntrk2, Ntf4, Ins1, Them4, Egf, Strn, Fgfr1, Erbb4, Flt3, Ppp2ca, Fgf4, Ntrk3, Fgf1, Fgfr2, Nrg3, Cd19, Fgfr4, Trib3, Src, Pik3ap1, Fgf19, Cd28, Icos,
Tgfa, Pik3cb, Pik3cd, Ereg, Pik3r5, Lck, Ntf3, Akt1, Phlpp1, Fgf9, Mapk1, Kitlg, Cd86, Pdgfb, Pdgfrb, Pik3r3

Pathway: Negative regulation of the PI3K AKT network
Identifier: R-RNO-199418.1
